Disease: LAMA5-related multisystemic syndrome
Species: Homo sapiens
Database: Orphanet rare diseases and associated genes
Description: A rare genetic systemic or rheumatologic disease characterized by infantile onset of skin anomalies (such as delayed wound healing with atrophic scars and mild alopecia with dry and brittle hair), retinal rod degeneration with night blindness, degenerative myopathy with muscle weakness, myalgia, and cramps, osteoarthritis, joint laxity, prolapse of internal organs, floating kidney syndrome, malabsorption syndrome, and hypothyroidism. The phenotype has been reported to be more severe in women than in men.
Identifier: ORPHA:521450
Parent terms: is a Rare genetic systemic or rheumatologic disease; is a Rare systemic disease

Associated genes (1):
- LAMA5 (laminin subunit alpha 5): disease-causing germline mutation(s), PMID:28735299
